Organism: Homo sapiens
Source: Enrichr library lncHUB lncRNA Co-Expression
Set type: genes whose expression correlates most with the named gene across public RNA-seq samples
Resource: https://amp.pharm.mssm.edu/lnchub/

Genes (100):
OR12D3 OR4D9 OR6S1 FAM236C CCT8L2 CST8 OR2AT4 PRAMEF18 TAAR5 OR6Q1 SPMAP1 OR5A1 OR52B2 DAOA OR2F2 TAS2R39 SLC35G5 TEX54 OR13C8 NFILZ OR51V1 OR4K2 OR1N2 USP17L26 ZCCHC13
OR4D11 ZIM3 OR5BS1 USP17L5 OR8H2 CATSPER4 FAM221B OR10W1 TERB1 GOLGA6A USP17L23 SUN5 OR10J5 OR7A17 OR2M7 PROP1 DEFB118 PCDHB1 OR5W2 GOLGA6D GARIN3 OR6C65 OR10K1 USP17L18 OR6K6
OR4C5 OR4D5 SLC19A4P C20orf173 GSTT4 SPATA3 TRIM75 OR8B12 OR4X1 OR2B3 OR1K1 GOLGA8G OR5AP2 OR1A2 DEFB116 GOLGA6B ADAM30 KRTAP6-3 OR6C75 ANKRD30BL SMIM36 DKKL1 OR1A1 LYPD4 CBLL2
CYLC2 SLC35G3 OR2T27 OR52A1 OR8K1 OR10K2 OR9Q1 SLC36A3 GOLGA8F TMEM225 OR6Y1 OR10C1 TMPRSS12 OR5C1 SLC35G4 BECN2 OR10G3 MGAT4D OR2Z1 GOLGA6C OR14J1 PRR23B GLT6D1 OR8U3 EXD1

Gene list: LINC01180
